Relations of Homo sapiens MSI1 in curated interaction databases, through Pathway Commons

MSI1 interacts with AGO2 (BioGRID) [PMID 24778252]; AKAP1 (BioGRID) [PMID 32877691]; APP (BioGRID) [PMID 21832049]; AQP3 (BioGRID) [PMID 33961781]; ARHGAP31 (IntAct/BioGRID) [PMID 32203420]; ATXN2 (BioGRID) [PMID 33961781]; BAP1 (BioGRID) [PMID 35446349]; BCAR1 (BioGRID) [PMID 33001583]; BCOR (IntAct/BioGRID) [PMID 27505670]; BRD1 (BioGRID) [PMID 31753913]; BRD4 (BioGRID) [PMID 30554943]; BRD7 (BioGRID) [PMID 30940648]; C9orf78 (BioGRID) [PMID 35241646]; CELF1 (BioGRID) [PMID 33961781]; CELF5 (BioGRID) [PMID 33961781]; CEP135 (IntAct) [PMID 35709258]; CEP63 (IntAct) [PMID 35709258]; CFTR (IntAct) [PMID 36012204]; CLEC16A (BioGRID) [PMID 36538041]; CUL3 (BioGRID) [PMID 35563538]; DDRGK1 (BioGRID) [PMID 32807901]; DUOXA2 (BioGRID) [PMID 33961781]; EGLN3 (BioGRID) [PMID 26972000]; EIF4G3 (BioGRID) [PMID 33961781]; FASTKD2 (BioGRID) [PMID 33961781].
MSI1 interacts with FZR1 (BioGRID) [PMID 33306668]; GPR45 (BioGRID) [PMID 33961781]; GTPBP10 (BioGRID) [PMID 33961781]; HDLBP (BioGRID) [PMID 36244648]; HNRNPCL1 (BioGRID) [PMID 33961781]; HNRNPF (IntAct/BioGRID) [PMID 32296183]; HNRNPH2 (IntAct/BioGRID) [PMID 32296183]; HSCB (IntAct/BioGRID) [PMID 28380382]; IRAK1 (IntAct/BioGRID) [PMID 32707033]; JUN (IntAct) [PMID 25609649]; LIMK2 (IntAct/BioGRID) [PMID 32707033]; LIN28A (IntAct) [PMID 34816099]; LOXL3 (IntAct/BioGRID) [PMID 28514442, 33961781]; LRRK2 (IntAct) [PMID 31046837]; MAFB (BioGRID) [PMID 31822558]; MAPT (IntAct) [PMID 30367664]; MEPCE (BioGRID) [PMID 29845934]; MFSD4A (BioGRID) [PMID 33961781]; MIR128-2 (BioGRID) [PMID 28431233]; MIR15B (BioGRID) [PMID 28431233]; MIR18A (BioGRID) [PMID 28431233]; MIR19A (BioGRID) [PMID 28431233]; MIR19B2 (BioGRID) [PMID 28431233]; MIR20A (BioGRID) [PMID 28431233]; MIR221 (BioGRID) [PMID 28431233].
MSI1 interacts with MIR29B1 (BioGRID) [PMID 28431233]; MIR29B2 (BioGRID) [PMID 28431233]; MIR29C (BioGRID) [PMID 28431233]; MIR34B (BioGRID) [PMID 28431233]; MIR34C (BioGRID) [PMID 28431233]; MIR7-2 (BioGRID) [PMID 28431233]; MIR98 (BioGRID) [PMID 28431233]; MIRLET7A1 (BioGRID) [PMID 28431233]; MIRLET7A2 (BioGRID) [PMID 28431233]; MIRLET7A3 (BioGRID) [PMID 28431233]; MIRLET7C (BioGRID) [PMID 28431233]; MIRLET7D (BioGRID) [PMID 28431233]; MIRLET7F1 (BioGRID) [PMID 28431233]; MIRLET7F2 (BioGRID) [PMID 28431233]; MIRLET7G (BioGRID) [PMID 28431233]; MIRLET7I (BioGRID) [PMID 28431233]; MKRN3 (BioGRID) [PMID 33961781]; MRPL1 (BioGRID) [PMID 33961781]; MRPL12 (BioGRID) [PMID 33961781]; MRPL17 (BioGRID) [PMID 33961781]; MRPL18 (BioGRID) [PMID 33961781]; MRPL2 (BioGRID) [PMID 33961781]; MRPL27 (BioGRID) [PMID 33961781]; MRPL30 (BioGRID) [PMID 33961781]; MRPL42 (BioGRID) [PMID 33961781].
MSI1 interacts with MRPL51 (BioGRID) [PMID 33961781]; MRPL53 (BioGRID) [PMID 33961781]; MRPL9 (BioGRID) [PMID 33961781]; MRPS30 (BioGRID) [PMID 33961781]; MSI2 (BioGRID) [PMID 33961781]; MTERF3 (BioGRID) [PMID 33961781]; NGRN (BioGRID) [PMID 33961781]; PNMA1 (IntAct/HPRD) [PMID 16169070]; PTCD1 (BioGRID) [PMID 33961781]; PUM1 (BioGRID) [PMID 33961781]; PUM2 (BioGRID) [PMID 33961781]; RAF1 (BioGRID) [PMID 36244648]; RBFOX2 (BioGRID) [PMID 33961781]; RBFOX3 (BioGRID) [PMID 33961781]; RBM39 (BioGRID) [PMID 28302793]; RBM47 (BioGRID) [PMID 29395067]; RBM4B (BioGRID) [PMID 33961781]; RBMS1 (BioGRID) [PMID 29395067]; RBMS2 (BioGRID) [PMID 33961781]; RBPMS2 (BioGRID) [PMID 33961781]; RC3H1 (BioGRID) [PMID 30209976]; RC3H2 (BioGRID) [PMID 30209976]; RPUSD3 (BioGRID) [PMID 33961781]; SNRNP70 (BioGRID) [PMID 29802200]; SP100 (BioGRID) [PMID 31753913].
MSI1 interacts with STRBP (BioGRID) [PMID 33961781]; TARDBP (BioGRID) [PMID 20020773]; TRIM14 (BioGRID) [PMID 29053956]; TRIM24 (BioGRID) [PMID 35803934]; TRIM67 (BioGRID) [PMID 36215168]; TRUB2 (BioGRID) [PMID 33961781]; VAV1 (IntAct/BioGRID) [PMID 32203420]; YARS2 (BioGRID) [PMID 33961781]; YTHDC1 (BioGRID) [PMID 33961781]; ZC3H18 (BioGRID) [PMID 29298432].